Organism: Drosophila melanogaster
Source: Alliance of Genome Resources curated wild-type expression

Genes expressed here (2):
- alpha4GT1 (alpha1,4-galactosyltransferase 1): (embryonic stage 14, RNA in situ) PMID:19252929
- Ret (Ret oncogene): (embryonic stage 15, RNA in situ) PMID:26053861; (embryonic stage 14, RNA in situ) PMID:26053861; 1 more

Structure: anterior fused midgut primordium
The anterior half of the fused midgut primordium. Precursor of the embryonic/larval anterior midgut.
Identifier: FBbt:00007645
Parent terms: is a embryonic/larval midgut primordium; is a anterior endoderm derivative; part of fused midgut primordium
